# Generalized seizures

Organism: Homo sapiens
Source: Enrichr library DisGeNET
Set type: genes associated with a disease
Resource: https://www.disgenet.org

Genes (125):
- ABAT (4-aminobutyrate aminotransferase)
- ABCB1 (ATP binding cassette subfamily B member 1)
- ABCC2 (ATP binding cassette subfamily C member 2)
- ACAT1 (acetyl-CoA acetyltransferase 1)
- ACHE (acetylcholinesterase (Yt blood group))
- ADORA2A (adenosine A2a receptor)
- ADRA1B (adrenoceptor alpha 1B)
- ADRA2B (adrenoceptor alpha 2B)
- AGT (angiotensinogen)
- ALAD (aminolevulinate dehydratase)
- ALPL (alkaline phosphatase, biomineralization associated)
- ANO10 (anoctamin 10)
- APEX1 (apurinic/apyrimidinic endodeoxyribonuclease 1)
- APOE (apolipoprotein E)
- ASPA (aspartoacylase)
- ATP7A (ATPase copper transporting alpha)
- BCHE (butyrylcholinesterase)
- BDNF (brain derived neurotrophic factor)
- CAT (catalase)
- CCK (cholecystokinin)
- CDKL5 (cyclin dependent kinase like 5)
- CHAT (choline O-acetyltransferase)
- CHD2 (chromodomain helicase DNA binding protein 2)
- CHRM1 (cholinergic receptor muscarinic 1)
- CHRNA3 (cholinergic receptor nicotinic alpha 3 subunit)
- CHRNA4 (cholinergic receptor nicotinic alpha 4 subunit)
- CHRNA5 (cholinergic receptor nicotinic alpha 5 subunit)
- CHRNA7 (cholinergic receptor nicotinic alpha 7 subunit)
- CHRNB4 (cholinergic receptor nicotinic beta 4 subunit)
- CLCN1 (chloride voltage-gated channel 1)
- CLU (clusterin)
- CNNM2 (cyclin and CBS domain divalent metal cation transport mediator 2)
- CNR1 (cannabinoid receptor 1)
- CNTN2 (contactin 2)
- CRH (corticotropin releasing hormone)
- CTNND2 (catenin delta 2)
- CYP11A1 (cytochrome P450 family 11 subfamily A member 1)
- DRD1 (dopamine receptor D1)
- DRD2 (dopamine receptor D2)
- DRD3 (dopamine receptor D3)
- EFHC1 (EF-hand domain containing 1)
- ENG (endoglin)
- FAAH (fatty acid amide hydrolase)
- FGF2 (fibroblast growth factor 2)
- FGFR3 (fibroblast growth factor receptor 3)
- FOS (Fos proto-oncogene, AP-1 transcription factor subunit)
- FOXG1 (forkhead box G1)
- GABRA5 (gamma-aminobutyric acid type A receptor subunit alpha5)
- GABRB3 (gamma-aminobutyric acid type A receptor subunit beta3)
- GAD2 (glutamate decarboxylase 2)
- GAMT (guanidinoacetate N-methyltransferase)
- GHRL (ghrelin and obestatin prepropeptide)
- GNB3 (G protein subunit beta 3)
- GRIK1 (glutamate ionotropic receptor kainate type subunit 1)
- HCN1 (hyperpolarization activated cyclic nucleotide gated potassium channel 1)
- HTR1A (5-hydroxytryptamine receptor 1A)
- HTR1B (5-hydroxytryptamine receptor 1B)
- IDH2 (isocitrate dehydrogenase (NADP(+)) 2)
- IFNB1 (interferon beta 1)
- IL1B (interleukin 1 beta)
- IL6 (interleukin 6)
- IMPA1 (inositol monophosphatase 1)
- INS (insulin)
- KCNA2 (potassium voltage-gated channel subfamily A member 2)
- KCNB1 (potassium voltage-gated channel subfamily B member 1)
- KCNJ11 (potassium inwardly rectifying channel subfamily J member 11)
- KCNQ2 (potassium voltage-gated channel subfamily Q member 2)
- LEP (leptin)
- LETM1 (leucine zipper and EF-hand containing transmembrane protein 1)
- LGI1 (leucine rich glioma inactivated 1)
- MECP2 (methyl-CpG binding protein 2)
- MIB1 (MIB E3 ubiquitin protein ligase 1)
- MPDZ (multiple PDZ domain crumbs cell polarity complex component)
- MT3 (metallothionein 3)
- NFE2L2 (NFE2 like bZIP transcription factor 2)
- NGF (nerve growth factor)
- NGFR (nerve growth factor receptor)
- NOS1 (nitric oxide synthase 1)
- NOS2 (nitric oxide synthase 2)
- NPY (neuropeptide Y)
- NRP2 (neuropilin 2)
- NUCLEOLIN (nucleolin multifunctional protein)
- OPRK1 (opioid receptor kappa 1)
- OPRM1 (opioid receptor mu 1)
- OXT (oxytocin/neurophysin I prepropeptide)
- PAM (peptidylglycine alpha-amidating monooxygenase)
- PCDH19 (protocadherin 19)
- PDYN (prodynorphin)
- PIGM (phosphatidylinositol glycan anchor biosynthesis class M)
- PLCB1 (phospholipase C beta 1)
- PLPPR1 (phospholipid phosphatase related 1)
- PNKP (polynucleotide kinase 3'-phosphatase)
- POLG (DNA polymerase gamma, catalytic subunit)
- POMC (proopiomelanocortin)
- PRKCD (protein kinase C delta)
- PRRT2 (proline rich transmembrane protein 2)
- PTGS2 (prostaglandin-endoperoxide synthase 2)
- PVALB (parvalbumin)
- RBFOX1 (RNA binding fox-1 homolog 1)
- REST (RE1 silencing transcription factor)
- SACM1L (SAC1 like phosphatidylinositide phosphatase)
- SCARB2 (scavenger receptor class B member 2)
- SCN1A (sodium voltage-gated channel alpha subunit 1)
- SCN8A (sodium voltage-gated channel alpha subunit 8)
- SIGMAR1 (sigma receptor chaperone 1)
- SLC12A5 (solute carrier family 12 member 5)
- SLC17A7 (solute carrier family 17 member 7)
- SLC1A1 (solute carrier family 1 member 1)
- SLC2A1 (solute carrier family 2 member 1)
- SLC30A1 (solute carrier family 30 member 1)
- SLC6A1 (solute carrier family 6 member 1)
- SLC6A2 (solute carrier family 6 member 2)
- SLC8A1 (solute carrier family 8 member A1)
- SLC8A3 (solute carrier family 8 member A3)
- SLC9A6 (solute carrier family 9 member A6)
- SOD2 (superoxide dismutase 2)
- SST (somatostatin)
- SSTR2 (somatostatin receptor 2)
- SYN2 (synapsin II)
- SYNJ1 (synaptojanin 1)
- TCF4 (transcription factor 4)
- TRH (thyrotropin releasing hormone)
- TSC1 (TSC complex subunit 1)
- TSC2 (TSC complex subunit 2)
- XK (X-linked Kx blood group antigen, Kell and VPS13A binding protein)
